# GOBP_NEGATIVE_REGULATION_OF_CALCIUM_ION_TRANSPORT

Organism: Mus musculus
Source: MSigDB 2026.2.Mm, GO biological process

negative regulation of calcium ion transport

Members (70):
- Ace (angiotensin I converting enzyme)
- Ahr (aryl-hydrocarbon receptor)
- Akt1 (Akt serine/threonine kinase 1)
- Arln (allregulin)
- Atp1a2 (ATPase, Na+/K+ transporting, alpha 2 polypeptide)
- Bcl2 (B cell leukemia/lymphoma 2)
- Bin1 (bridging integrator 1)
- Cabp1 (calcium binding protein 1)
- Cacna1f (calcium channel, voltage-dependent, alpha 1F subunit)
- Cacnb3 (calcium channel, voltage-dependent, beta 3 subunit)
- Calca (calcitonin/calcitonin-related polypeptide, alpha)
- Calm1 (calmodulin 1)
- Calm2 (calmodulin 2)
- Calm3 (calmodulin 3)
- Cav1 (caveolin 1, caveolae protein)
- Cav3 (caveolin 3)
- Cbarp (calcium channel, voltage-dependent, beta subunit associated regulatory protein)
- Crhr2 (corticotropin releasing hormone receptor 2)
- Dysf (dysferlin)
- Epo (erythropoietin)
- Eppin (epididymal peptidase inhibitor)
- Erln (endoregulin)
- Fbxo11 (F-box protein 11)
- Fcrl5 (Fc receptor-like 5)
- Fkbp1b (FK506 binding protein 1b)
- Fmr1 (fragile X messenger ribonucleoprotein 1)
- Gnao1 (guanine nucleotide binding protein, alpha O)
- Gpr35 (G protein-coupled receptor 35)
- Gsto1 (glutathione S-transferase omega 1)
- Hes1 (hes family bHLH transcription factor 1)
- Hrc (histidine rich calcium binding protein)
- Icam1 (intercellular adhesion molecule 1)
- Inpp5k (inositol polyphosphate 5-phosphatase K)
- Map3k7 (mitogen-activated protein kinase kinase kinase 7)
- Mcub (mitochondrial calcium uniporter dominant negative beta subunit)
- Mrln (myoregulin)
- Nos1 (nitric oxide synthase 1, neuronal)
- Nos3 (nitric oxide synthase 3, endothelial cell)
- Ntsr1 (neurotensin receptor 1)
- Oprl1 (opioid receptor-like 1)
- Pacsin3 (protein kinase C and casein kinase substrate in neurons 3)
- Pawr (pro-apoptotic WT1 regulator)
- Pkd2 (polycystin 2, transient receptor potential cation channel)
- Pln (phospholamban)
- Ppp3ca (protein phosphatase 3, catalytic subunit, alpha isoform)
- Ppp3cb (protein phosphatase 3, catalytic subunit, beta isoform)
- Ppp3cc (protein phosphatase 3, catalytic subunit, gamma isoform)
- Ppp3r1 (protein phosphatase 3, regulatory subunit B, alpha isoform (calcineurin B, type I))
- Ppp3r2 (protein phosphatase 3, regulatory subunit B, alpha isoform (calcineurin B, type II))
- Prkce (protein kinase C, epsilon)
- Ptger3 (prostaglandin E receptor 3 (subtype EP3))
- Ptgs2 (prostaglandin-endoperoxide synthase 2)
- Rem1 (rad and gem related GTP binding protein 1)
- Sestd1 (SEC14 and spectrin domains 1)
- Slc30a1 (solute carrier family 30 (zinc transporter), member 1)
- Sln (sarcolipin)
- Spink1 (serine peptidase inhibitor, Kazal type 1)
- Stc1 (stanniocalcin 1)
- Tgfb1 (transforming growth factor, beta 1)
- Tgfb2 (transforming growth factor, beta 2)
- Tlr9 (toll-like receptor 9)
- Tmbim6 (transmembrane BAX inhibitor motif containing 6)
- Trdn (triadin)
- Ubqln1 (ubiquilin 1)
- Ubr3 (ubiquitin protein ligase E3 component n-recognin 3)
- Ucp2 (uncoupling protein 2 (mitochondrial, proton carrier))
- Usp2 (ubiquitin specific peptidase 2)
- Vdac1 (voltage-dependent anion channel 1)
- Ywhae (tyrosine 3-monooxygenase/tryptophan 5-monooxygenase activation protein, epsilon polypeptide)
- Zfas1 (zinc finger, NFX1-type containing 1, antisense RNA 1)

Exact source: GO:0051926
